Familial glucocorticoid deficiency ORPHA:361
Homo sapiens, Enrichr library Orphanet Augmented 2021

Set type: genes associated with a disease
Resource: http://www.orphadata.org/

Genes (105):
CYP1A2, ASPA, PATE4, STAG3L3, WHAMMP3, SLC27A5, WDPCP, ANKLE1, FAM9B, MRPS17P1, TMEM212, PDE6A, TAF8, ZNF26, REXO1L1P, GYG2P1, ASB18, RPAP2, ZNF546, ACSM2B, GALR1, MYLK3, PCDHB1, NNT, CCDC169,
SLC25A16, DHODH, CRPPA, CRYBB2P1, AC016712, FAM241A, SLC35E3, STAG3L2, OR7D2, PKD2L2, DRC8, KLB, HTN1, SLC14A2, ADGRD2, ZNF556, ZNF383, DNM1P46, FAM228B, PLA2G2C, PGBD4, SAG, HERC2P8, MC2R, KCNA7,
ZC3H11D, STAR, MRAP, AC156455, CTCFL, PPP5D1P, PCBD2, TXNRD2, ZNF788P, RAD51D, ALG14, CFAP97D1, GDPGP1, CA5A, ADIPOQ, KLHL33, AC073065, C4orf36, TMEM78, GTF2IP7, EYS, RBM28, POU5F2, LINC02898, PKD1L2,
FAM186A, OLA1P3, YWHAQP5, ASB3, CCL16, F2RL3, KCNG4, MTO1, LYRM7, CYB5R5, ABCA9, GADL1, HNRNPA1P54, KIR3DX1, GOLGA8R, POLN, HERC2P5, ABHD1, NPFFR1, REDIC1, EFCAB5, FOXL2NB, LINC00680, INPP5B, TSEN2,
TCF23, GNRHR2, AL023806, CCDC38, HYKK
